Organism: Homo sapiens
Source: RegNetwork

Targets (3):
- CNOT3 (CCR4-NOT transcription complex subunit 3)
- CNOT8 (CCR4-NOT transcription complex subunit 8)
- CNOT1 (CCR4-NOT transcription complex subunit 1)

Regulator: CNOT2 (CCR4-NOT transcription complex subunit 2)
